Organism: Danio rerio
Source: Gene Ontology annotations
Aspect: biological process
Evidence codes: IBA biological aspect of ancestor

Genes annotated directly (1):
- exosc10 (exosome component 10): involved in, IBA

GO term: nuclear polyadenylation-dependent antisense transcript catabolic process
The chemical reactions and pathways occurring in the nucleus and resulting in the breakdown of an antisense transcript, initiated by the enzymatic addition of a sequence of adenylyl residues (polyadenylation) at the 3' end the target antisense transcript.
Identifier: GO:0071040
Parent terms: is a antisense RNA transcript catabolic process
